Set: KEGG_BASAL_TRANSCRIPTION_FACTORS
Species: Homo sapiens
Database: MSigDB 2026.2.Hs, KEGG legacy pathways
Description: Basal transcription factors
Exact source: hsa03022

Members (35):
TAF10, STON1, GTF2E2, GTF2B, TAF13, GTF2H2, TAF1L, GTF2IRD1, GTF2H4, GTF2H1, TAF9, GTF2I, TBPL1, GTF2F1, GTF2A1, TAF12, TAF6L, GTF2A2, GTF2A1L, TBP, TAF11, TAF9B, TAF7, TAF5L, TAF5,
GTF2E1, TAF7L, TAF4, GTF2H3, TBPL2, TAF6, GTF2F2, TAF2, TAF1, TAF4B
